# negative regulation of double-strand break repair via single-strand annealing

Organism: Rattus norvegicus
Source: Gene Ontology annotations
Aspect: biological process
Evidence codes: ISO sequence orthology

Any process that stops, prevents or reduces the frequency, rate or extent of double-strand break repair via single-strand annealing.

Genes annotated directly (1):
- Ogg1 (8-oxoguanine DNA glycosylase): acts upstream of or within, ISO

Identifier: GO:1901291
Synonyms: down regulation of double-strand break repair via single-strand annealing; down-regulation of double-strand break repair via single-strand annealing; downregulation of double-strand break repair via single-strand annealing
Parent terms: is a negative regulation of double-strand break repair
Regulates: negatively regulates double-strand break repair via single-strand annealing
